lymphoid tissue
Mus musculus, TISSUES (Jensen lab), knowledge channel; confidence from 1 to 5

Tissue that is particularly rich in lymphocytes (and accessory cells such as macrophages and reticular cells), particularly the lymph nodes, spleen, thymus, Peyer's patches, pharyngeal tonsils, adenoids, and (in birds) the Bursa of Fabricius.

Identifier: BTO:0000753
Parent terms: part of hematopoietic system; part of immune system
Child terms with annotated genes: lymph node (62); lymphoid cell (77); spleen (2924); thymus (281)
Aspect: BrendaTissueOBO
Further genes annotated only to more specific terms: 3153

Genes annotated directly: confidence 4, UniProtKB-RC (6):
Pik3c2g, Prim1, Ebf1, Ncr1, Ccl19, Ccl19-2
